# mitochondrial DNA depletion syndrome 5

Organism: Mus musculus
Source: Rat Genome Database disease ontology annotations
Evidence codes: IAGP association of genotype and phenotype; ISO sequence orthology

A mitochondrial DNA depletion syndrome that is characterized by infantile onset of hypotonia, progressive neurologic deterioration, a hyperkinetic-dystonic movement disorder, external ophthalmoplegia, deafness, and variable renal tubular dysfunction, and has material basis in autosomal recessive inheritance of homozygous or compound heterozygous mutation in the beta subunit of the succinate-CoA ligase gene on chromosome 13q14.

Genes annotated directly (2):
- Rcbtb2 (regulator of chromosome condensation (RCC1) and BTB (POZ) domain containing protein 2): ISO from ClinVar PMID:15877282
- Sucla2 (succinate-Coenzyme A ligase, ADP-forming, beta subunit): IAGP from MouseDO; ISO from OMIM; ISO from ClinVar PMID:15877282

Identifier: DOID:0080124
Synonyms: mitochondrial DNA depletion syndrome 5 (encephalomyopathic with or without methylmalonic aciduria); MITOCHONDRIAL DNA DEPLETION SYNDROME, ENCEPHALOMYOPATHIC FORM WITH METHYLMALONIC ACIDURIA; mitochondrial DNA depletion syndrome, encephalomyopathic form, with methylmalonic aciduria, autosomal recessive; mitochondrial DNA depletion syndrome, encephalomyopathic form, with or without methylmalonic aciduria, autosomal recessive, SUCLA2-related; MTDPS5; SUCLA2-RELATED CONDITION
Parent terms: is a autosomal recessive disease; is a mitochondrial DNA depletion syndrome; is a mitochondrial encephalomyopathy; is a amino acid metabolic disorder
